increased histone H2A phosphorylation during cellular response to hydroxyurea
Schizosaccharomyces pombe, PomBase single-locus phenotype annotations

A cellular process phenotype observed in the vegetative growth phase of the life cycle in which histone H2A phosphorylation occurs to a greater extent than normal during a cellular response to hydroxyurea. All histone H2A phosphorylation may be affected, or phosphorylation of specific sites on histone H2A may be increased.

Identifier: FYPO:0002608
Synonyms: increased histone H2A phosphorylation during cellular response to HU; increased histone H2A phosphorylation during cellular response to hydroxyurea during vegetative growth
Parent terms: is a increased histone H2A phosphorylation during vegetative growth

Genes whose perturbation gives this phenotype (1):
- cds1 (replication checkpoint kinase cds1): cds1delta (deletion, Chromatin immunoprecipitation experiment) PMID:20661445
